# Cdk7 (cyclin dependent kinase 7)

Organism: Mus musculus
Source: ChIP-Atlas target genes
Method: ChIP-seq peaks within 1 kb of the transcription start site, averaged over public experiments; at most 1,000 genes are listed

Genes ranked by mean peak score (1000):
Eapp, Rdm1, Gtf3c6, Tex14, Tti2, Alyref2, H4c18, H3c13, H2bc18, Poldip3, H3c6, Grcc10, H4c4, H4c11, Sspn, H4c9, H2bc12, H2ac12, H4c14, H2bc4, H2ac6, H3f3b, H1f3, H3c15, H3c14,
H2ac19, H2ac18, Znfx1, H1f2, Asmt, H4c6, H3c7, H2bc9, H4f16, H4c2, H2bc21, H2ac21, H2ac20, H4c17, H2bc6, H2bc24, H2bc23, H2ac24, H2ac23, H4c8, H3c3, H4c3, H4c12, H2bc11, H2ac11,
Txnip, Traf7, H2bc8, H2ac8, Pabpc1, H3c11, H2ax, H3c10, Eif4a1, H1f5, Klf2, Calm1, H2bc13, H2ac13, H2bc1, H2ac1, Oasl1, Dhx9, H1f4, H4c1, H3c2, Srsf7, Rpl3, Slc3a2, Tcte3,
Dynlt2a2, Ermardl1, Dynlt2a3, Zbtb37, Mmaa, H2bc15, H2ac15, Srsf2, Mfsd11, Rps9, Hsp90aa1, Ptma, Oaz1, Rpl12, Lrsam1, H2ac25, Pkp2, Ier2, Rps20, H2bc3, H3c4, Srsf3, Sfi1, Calr, Slc25a39,
Tob1, H2bc22, H2ac22, 1810009A15Rik, Gpr19, Prdx1, Ermard, H3c8, Ube2s, Zfand5, Polr2a, Hexim1, H3c1, Zfp866, Tma7, Rps2, Ccdc51, Ermardl2, Eef1a1, Mknk2, Sox2, Rps24, H2ac10, Cirbp, H1f1,
Tsc22d1, Srsf5, Phaf1, Marcksl1, Supt5, Sfpq, Hsp90ab1, Hic2, Ankle1, Zmym1, Sgk1, Nufip2, Nasp, Arrdc2, Rnf19b, Mphosph9, Ctnnb1, Mtrfr, Malsu1, Dctn6, Urgcp, Mat2a, Map1lc3b, Tmsb10, Ddx59,
Lcmt2, Mapda, Fus, Btg1, Actb, Impdh2, Smarca5, Slc72a1, H2bc7, H2ac7, Taf15, Rpl6, Ints6, Ier5l, B4galt5, Tle4, Phf10, Nabp1, Mysm1, Calm2, Rpl34-ps1, Rpl34, Nup188, Dolk, Paxip1,
Mtrnr2l7, Ccdc15, Tra2b, Slbp, Napepld, Hspa8, Sart3, Iscu, Arl15, Sod1, Rpl27, Hmgcl, Tsnaxip1, Ranbp10, Nfrkb, Rps12, Rnaset2b, H2bc14, Rpl18a, Marchf7, Map1s, Fbxo30, Prmt7, Ndel1, Ap1g1,
Tfrc, Rnf149, Tubb4b, Sumf2, Sgf29, Nup214, Pmpca, Pkm, Mapk14, Ift88, Gadd45b, Entr1, Eif4e2, Cherp, Spint2, Rps7, Npm1, Ddx5, Cep95, Tex19.1, Ptpn2, Polr2j, Cdk12, Taok1, Vps52,
Rps18, Slc25a4, Gadd45a, Zfp998, Utp25, Rpl19, Rps6, Tubgcp6, Cnpy3, Rps13, Polq, Eef2, Sirt1, H2ac4, Matcap1, Zc3h18, Ipo7, Gm10033, Gapdh, Ubb, Mrpl28, Btaf1, Tubd1, Topbp1, Rps6kb1,
Mterf1a, Hells, Spg7, Rpl17, Rmp64, Csrp2, Azin1, Amdhd2, Adi1, Adat1, Srp54a, Rpl8, Uri1, Sptan1, Skp1, Asxl2, Mob4, Mcoln1, Gpx1, Cyc1, Btbd10, Taf1d, Mrfap1, Gsta4, Arhgef7,
Bkgd, Rpl41, Ppm1g, Nop10, Katnbl1, Kat8, Hnrnpab, Eloc, Eif4a3, Rps16, Pcgf3, Ccnt1, Zcwpw2, Uba2, Tuba1c, Psmg1, Azi2, Arl5a, Ube3c, Tomt, Rpl36al, Mgat2, Med21, Lamtor1, Gtf2f1,
Cdkn1a, Exosc6, Dnaja1, Csrnp2, 2610524H06Rik, Rft1, Ptpn12, Mak16, Hspa4, Coq9, Ciapin1, Arrdc3, Kdm5a, Fth1, Ddx46, Atmin, Rpl5, Bex1, Pim3, Mis18a, Mcl1, Krr1, Degs1, Cox6b2, Brca2,
Zfp977, Tmem183a, Rps29, Raver1, Ppp2ca, Pabpc4, Med23, Klf4, Jade1, Dpy19l4, Atp13a1, Trim28, Taf7, Rraga, Ran, Rab1a, Med17, B230219D22Rik, Ttpal, Odad4, Rpl10, Raf1, Llph, Ubc, Selenot,
Rps3, Rnf4, Psmd8, Ftl1, Rpl38, Rpl13, Ppp1r10, Ncbp3, Mrps18b, Rpsa, Rps23rg1, Rbbp6, Polg2, Dhx8, Cmtr1, Usp42, Psmb4, Gpsm2, Eif4g2, Dynlt1b, Caprin2, Stub1, Rtn4, Rce1, Iars2,
Hjurp, Celf1, B4galt3, Acot7, A730008H23Rik, Zfp36l1, Pskh1, Mrps35, Capza2, Bnip2, Usp45, Tsnax, Srsf10, Snx17, Scfd2, Rpl23, H2az1, Eif2b4, Dnajb9, Aaas, Siah1a, Sec62, Nsf, Psmd5, Prpf38b,
Immt, Cdh1, Usp53, Tra2a, Rint1, Map2k2, Kif5b, Tiprl, Spg21, Rplp1, Rnpc3, Mapk6, Hlcs, Ccdc77, Atp5f1b, Znrf2, Zfp981, Zfp119a, Tmpo, Taf4b, Sphk2, Slc9a1, Rps3a1, Rpl18, Pomt1,
Pcnp, Nop2, Gtf2a1, Zfp786, Zfp619, Vamp4, Slc38a2, Sapcd2, Ppp2r1b, Mtf2, Mlf2, Marf1, Cap1, Amd2, Amd1, Adpgk, Trim33, Tmem175, Ssna1, Rpl37a, Ralbp1, Pold3, Hmgb1, Glg1, Gak,
Eif3a, Anapc2, Wwp1, Smg5, Pnp, Nsrp1, Chek1, Zfp457, Ssbp1, Setdb2, Sde2, Puf60, Mterf1b, Gm45935, Glul, Fbxl15, Cdk2, Cab39l, Bcas2, Wdr18, Trir, Sntb2, Rbm27, Ptcd2, Mrps27,
Mapre1, Luc7l, Itfg2, Fam204a, Bms1, Alg14, Wsb1, Tmco1, Timm23, Taf13, Rps19, Rplp0, Parg, Mtg1, Msh3, Mpp7, Drg1, Dhfr, Cep85, Atp2c1, Tigd2, Rsrp1, Rpn1, Rpl7, Pih1d1,
Dppa5a, Dnajb1, Cops7a, Aldh16a1, Vma12, Srp54c, Srp54b, Slc5a3, Rab8a, Poldip2, Necap1, Mrps6, Ints13, Hmga1b, Hmga1, Fgfr1op2, Dlc1, Cd81, Atf4, Yeats4, Vac14, Taf5, Setd6, Rab3gap1, Psmb2,
Pogz, Nrf1, Nfyb, Ndufs1, Msra, Hspa5, Gtf2b, Flcn, Eef1b2, Tomm20, Ssr1, Srr, Smg6, Itpr1, Sf3b1, Rfc2, Ptcd1, Nsun6, Fam168b, Cpsf4, Arl5b, Arglu1, Als2, Usp36, Tbc1d13,
Stmn1, Srsf6, Rpl10a, Pithd1, Pcbp2, Kpna2, Khdc4, Ints4, Hspa14, Eef1akmt1, Cdnf, Arpp19, Zfp622, Txndc11, Sin3b, Ptrhd1, Pisd, Nop58, Med4, Mapk1, Jtb, Fubp1, Eif2b3, Eif1, Dnajb4,
Crlf3, Crkl, Cenpo, Carhsp1, Aff4, Zzz3, Wwp2, Serinc3, Gins1, Epc1, Dpy30, Ufsp1, Terf2ip, Tax1bp1, Scyl1, Rab7, Rab6a, Ptpn11, Prpf38a, Orc1, Nufip1, Neo1, Mybl2, Mthfsd, Kars1,
Gpalpp1, Gale, Dlst, Birc5, Atad1, Alms1, Timm8b, Tatdn3, Socs3, Snapin, Sdhd, Pofut2, Pnn, Nsl1, Mapk8ip3, Lrch3, H2bc27, Gk5, Fxn, Clcc1, Ash2l, Washc4, Vps29, Tpt1, Tmod3,
Rwdd3, Rps27rt, Rps26, Rad9b, Rab13, Pcmt1, Naa30, Ing1, Glce, Fbxo27, Dynll1, Dbnl, Ctc1, Cplane1, Cox10, Cdpf1, Cacng2, Ankrd28, Abcf3, Trim13, Snx5, Psmb1, Psma3, Mpg, Mgme1,
Med31, Kif18b, Junb, Gpi1, Gemin6, Btf3, Btbd6, Anln, Matcap2, 4930563E22Rik, Trappc3, Scrib, Rpp40, Prorsd1, Pcna, Ola1, Nit2, Kpna3, Kctd5, Haus1, Gatad2a, F11r, Zfp781a, Ccdc167, Zscan26,
Zfp868, Zfp638, Tmem267, Sdha, Sae1, Rad54l, Orc5, Npm3, Mtg2, Msh6, Mrpl1, Kri1, Hilpda, Siral2, Cpsf6, Ccdc127, Atp5mj, Asah1, Vmac, Upf3a, Tor1aip2, Slc38a7, Scamp3, Rps15a, Ppp2r2a,
Ppp1r8, Ogfod3, Ndufa11, Litaf, Hexd, Gspt1, Dzip3, Dnaja2, Cox5a, Cklf, Cip2a, Bfar, Bbs2, Ascc1, Ankfy1, Anapc16, AU041133, 9430015G10Rik, Zfp760, Zc3h13, Zbed4, Stxbp4, Trappc14, Ip6k1, Gfod2,
Cox11, Bsg, Braf, Ywhae, Utp14b, Ssb, Rrp15, Rpl22, Psmd11, Pitpnb, Nup153, Meak7, Hspg2, Flvcr1, Arhgap12, Akap8, Acsl3, Zfp213, Tiparp, Rps4x, Rbm12, Pdcd11, Nprl3, Mnd1, Slc61a1,
Lifr, Gtf3c1, Katnip, Cpne1, Canx, Bcl2l13, Atp5mk, Arl6ip1, Actg1, Bltp2, Prmt2ip, Wdr82, Vinac1, Ttl, Thrap3, Taf4, Stau1, Smurf2, Rpl14, Prpf4, Pold2, Plbd2, Mtss2, Dgkz, Cenpu,
Cdc26, Trmt10c, Tnrc6c, Thap7, Tbc1d7, Styxl1, Sprtn, Rpl36, Rpl28, Rbm25, Ralgapa2, Pradc1, Msto1, Mrpl39, Mdp1, Mdh2, Exoc8, Cdc5l, Cct7, Ccdc9, Aspscr1, Ube2j2, Ttk, Snx30, Sf3b6,
Samhd1, Rbm14, Ptpn4, Nras, Med28, Mcm9, Id1, Gm21992, Fdft1, Eif2d, Dus1l, Cox7c, Zfp329, Zfp119b, Uspl1, Ube2h, Snrpd1, Smim8, Slc7a5, Scaper, Scaf11, Rsl1d1, Rbsn, Rbm38, Ranbp3,
Peli1, Osbpl1a, Nup54, Nodal, Hnrnpa2b1, H1f0, Fbxw2, Eftud2, Dynll2, Ddx56, Cpsf1, Chd8, Chchd2, Cdc42se2, Dnaaf19, Cbx3, Arl4d, Zw10, Zfp978, Zfp850, Zfp281, Tmem170, Tial1, Stxbp3, Srpk2,
Smdt1, Sec61a1, Rtca, Rpp14, Ptpn1, Psma4, Prkab2, Pprc1, Pafah1b2, Nisch, Mrpl4, Ints12, Htd2, Gstcd, Eml4, Champ1, Arf1, Ankrd17, Aatf, AY074887, Zbtb35, Xpo6, Txlna, Twf2, Tgoln2,
Tgoln1, Smad1, Rps19bp1, Rpl9, Rnf169, Ppie, Ndufc1, Naca, Mrpl12, Mcat, Lsm14a, Lias, Iqce, Impa2, Hmgn1, Gars1, Fnbp1l, Drg2, Dock6, Chmp7, Ccni, Cbll1, Acly, 2410002F23Rik, 2010109A12Rik,
Zfp963, Ube2z, Trap1, Tmem14c, Rita1, Rbm34, Prmt5, Prkag1, Ppp2r5c, Poc5, Ddx54, Wipi2, Tnrc6a, Tnks2, Tecpr2, Taf8, Rpl7l1, Rnf2, Psme4, Kat6a, Gm45927, Clk2, Cinp, Arid3b, Aplf,
Ankrd10, Uqcc6, Polr1has, Polr1h, Washc2, Uqcc2, Ttc9c, Tmem203, Tab1, Srpk1, Snx11, Rps21, Rnf216, Osgin2, Ndor1, Nbn, Mecr, Jagn1, Hnrnpul2, Hif1a, Fam222b, Dbr1, Cdc34, Bmpr2, Usp11,
Psen1, Proser3, Pomp, Polr2g, Pik3r2, Pdpr, Mylip, Maml1, Hspb6, Gmcl1, Sack1d, Dync1li2, Dnajb6, Dhx15, Cyrib, Cdc7, Brwd1, 4833420G17Rik, Tbc1d31, Snrpb, Sltm, Slc20a1, Rps10, Rfk, Ptprk,
Prelid3b, Pdia6, Nup107, Klf6, Gss, Gpbp1l1, Gpatch8, Fam117a, Etnk1, Edc4, Dhodh, Atp6v0b, Aqr, Agk, Zfp959, Zfand6, Zc3h10, Zbtb44, Thoc2l, Sugct, Rpf1, Rpap1, Psmd7, Psmb6, Ppp1r2
